# dopamine metabolic process

Organism: Homo sapiens
Source: Gene Ontology annotations
Aspect: biological process
Evidence codes: IBA biological aspect of ancestor; IC inferred by curator; IDA direct assay; IEA electronic annotation; IMP mutant phenotype; ISS sequence or structural similarity; TAS traceable author statement

The chemical reactions and pathways involving dopamine, a catecholamine neurotransmitter and a metabolic precursor of noradrenaline and adrenaline.

Genes annotated directly (12):
- NPR1 (natriuretic peptide receptor 1): involved in, IEA
- DRD1 (dopamine receptor D1): involved in, IC PMID:8301582
- ATP7A (ATPase copper transporting alpha): involved in, ISS
- COMT (catechol-O-methyltransferase): involved in, IBA
- DRD3 (dopamine receptor D3): involved in, IC PMID:8301582
- PRKN (parkin RBR E3 ubiquitin protein ligase): involved in, TAS PMID:23626584
- SULT1A4 (sulfotransferase family 1A member 4): involved in, IDA PMID:29524394
- LRTOMT (leucine rich transmembrane and O-methyltransferase domain containing): involved in, IBA
- SLC1A1 (solute carrier family 1 member 1): involved in, IEA
- SULT1A3 (sulfotransferase family 1A member 3): involved in, IMP PMID:24136195; IDA PMID:29524394
- DRD2 (dopamine receptor D2): involved in, IC PMID:8301582
- SNCAIP (synuclein alpha interacting protein): acts upstream of or within, IDA PMID:14506261

Further genes annotated to more specific terms (11):
- GCH1 (GTP cyclohydrolase 1)
- ALDH2 (aldehyde dehydrogenase 2 family member)
- SNCA (synuclein alpha)
- DAO (D-amino acid oxidase)
- DBH (dopamine beta-hydroxylase)
- SULT1A1 (sulfotransferase family 1A member 1)
- TH (tyrosine hydroxylase)
- DDC (dopa decarboxylase)
- MAOB (monoamine oxidase B)
- MAOA (monoamine oxidase A)
- TGFB2 (transforming growth factor beta 2)

Identifier: GO:0042417
Synonyms: dopamine metabolism
Parent terms: is a catecholamine metabolic process
Child terms with annotated genes: dopamine biosynthetic process (6); dopamine catabolic process (8)
